Organism: Rattus norvegicus
Source: Gene Ontology annotations
Aspect: biological process
Evidence codes: ISO sequence orthology

Genes annotated directly (1):
- Ar (androgen receptor): acts upstream of or within, ISO

GO term: male somatic sex determination
The determination of sex and sexual phenotypes in a male organism's soma.
Identifier: GO:0019102
Parent terms: is a somatic sex determination; is a male sex determination
